Organism: Homo sapiens
Source: miEAA, miRPathDB GO Biological process mature

microRNAs (4):
- hsa-miR-200c-3p
- hsa-miR-4278
- hsa-miR-133b
- hsa-miR-378a-3p

microRNA set: positive regulation of neural precursor cell proliferation
